Autoimmune Lymphoproliferative Syndrome, Type IB
Rattus norvegicus, Rat Genome Database disease ontology annotations

Identifier: DOID:9004779
Synonyms: ALPS1B; autoimmune lymphoproliferative syndrome, type 1B
Parent terms: is a autoimmune lymphoproliferative syndrome
Evidence codes: ISO sequence orthology

Genes annotated directly (1):
- Faslg (Fas ligand): ISO from ClinVar PMID:8787672
